# blood vessel remodeling

Organism: Danio rerio
Source: Gene Ontology annotations
Aspect: biological process
Evidence codes: IBA biological aspect of ancestor; IMP mutant phenotype; ISS sequence or structural similarity

The reorganization or renovation of existing blood vessels.

Genes annotated directly (3):
- epas1a (endothelial PAS domain protein 1a): involved in, IBA
- pdgfrb (platelet-derived growth factor receptor, beta polypeptide): acts upstream of or within, IMP PMID:35088848
- rspo3 (R-spondin 3): involved in, ISS

Identifier: GO:0001974
Synonyms: blood vessel remodelling
Parent terms: is a tissue remodeling
